# UGAGUCU

Organism: Mus musculus
Source: miEAA, miRBase Seed family mature

microRNAs (1):
- mmu-miR-12204-5p
